# mmu04662 B cell receptor signaling pathway

Organism: Mus musculus
Source: miEAA, miRWalk Pathways mature

microRNAs (34):
mmu-let-7b-5p, mmu-miR-101a-3p, mmu-miR-122-5p, mmu-miR-124-3p, mmu-miR-126a-3p, mmu-miR-133a-3p, mmu-miR-136-5p, mmu-mir-137, mmu-miR-140-5p, mmu-miR-149-5p, mmu-miR-155-5p, mmu-miR-15a-5p, mmu-miR-16-5p, mmu-miR-17-5p, mmu-miR-181a-5p, mmu-miR-190a-5p, mmu-miR-19b-3p, mmu-miR-223-3p, mmu-miR-24-3p, mmu-miR-26a-5p, mmu-miR-297a-5p, mmu-mir-29a, mmu-miR-301b-3p, mmu-miR-30e-5p, mmu-miR-324-3p,
mmu-miR-340-5p, mmu-miR-362-5p, mmu-miR-425-5p, mmu-miR-451a, mmu-miR-541-5p, mmu-miR-709, mmu-miR-758-3p, mmu-miR-7b-5p, mmu-miR-9-5p
